Cross-presenting dendritic cell, Bladder, Bladder Cancer
Homo sapiens, CellMarker 2.0

Papers: Single-cell RNA sequencing highlights the role of inflammatory cancer-associated fibroblasts in bladder urothelial carcinoma. Nature communications 2020 (PMID 33033240)
Tissue: Bladder
Condition: Bladder Cancer

Marker genes (1):
- CLEC9A (C-type lectin domain containing 9A): experiment (PMID 33033240)
